ZBTB33 (zinc finger and BTB domain containing 33)
Homo sapiens, ChEA3 tissue library, upper GI

Content: genes co-expressed with the factor in samples of this tissue

Co-expressed genes (300):
ELF4, CCDC85C, NACC1, ASAP2, GAS2L1, ANKRD52, TMEM250, TMPRSS6, MEPCE, IFNLR1, ENTPD7, PRRC2B, CTC-429P9.4, STK16, FRG1FP, ATP2A2, RPS6KA4, RP11-557J10.3, AC005795.1, RP11-259G18.1, RP11-341D18.5, AC027612.4, SYCE1, CEACAM3, RP11-198M15.1,
IGHV3OR16-13, SLC25A1P5, GFI1, NUDT19P5, ZNF209P, LONRF2P2, RP1-47A17.1, CTB-187L3.1, GTF2IP3, AP1G1, RCC2, ABC13-47488600E17.1, RP5-875O13.7, SYPL2, ITGA6, DNAJC5, PLXNA1, DPH3P1, CH17-60O17.7, SLC16A1, H2AC7, PBX2P1, RP13-383K5.4, HNRNPMP1, C10orf55,
RP11-598P20.3, DAG1, VSIG8, CASTOR2, ATP5F1AP2, CTD-2370N5.3, CAPRIN1, PGAM5, ADAR, SH3BP4, ESRP1, SECTM1, GYS1, TMEM123, RPN2, SREBF1, EIF4G2, ADGRG1, DDX23, F5, AMER1, ACTR2, IARS2, ERF, NUP205,
CIBAR1P1, LLGL1, JADE2, TRRAP, ATP1A1, COL17A1, IGKV1-9, GSR, INSL3, VAC14, NUP188, STARD7, RPL7A, RP11-10G12.2, IL6STP1, AZIN1, G6PD, CDV3, SND1, GARS1, AC011290.5, KCTD5, RP11-262H14.5, DENND11, JAG1,
PRPS1P2, ZMYND19, TRIM25, UQCRFS1P1, ZNF572, XPO5, PABPC1, GJA3, SSTR1, SCD, PKDREJ, LMNB1, UNC119B, CIAPIN1, MGAT5, GOT2, ANXA2P1, ULBP3, TTLL12, TATDN2P2, PAX7, FAM53A, RP11-989E6.13, VAX2, ICE1,
RP11-152F13.13, RP11-146E13.5, EIF3B, KCNJ5-AS1, ADAM8, PTBP3, MICALL1, HDLBP, SSTR5, EGFR, CNOT1, PKM, TBC1D16, LGALS3BP, EMX1, DNASE1L2, PADI3, EIF4G1, PRNP, NONO, XPOT, YBX1, GTF2IP4, HNRNPK, NHSL3,
SCRN1, RHBDF1, RPN1, INO80, SOWAHB, MMP14, TSSK6, TAGLN2P1, NEK2P4, GANAB, TEX19, KRT74, WNT3A, PDIA3, GEMIN8P4, ISY1-RAB43, EWSR1, HOXD11, SLC9A3P2, ITPRID2, HMX1, MSN, CDC25B, ALG1L6P, TRIP13,
APH1A, HOXD13, CCDC71, PRRC2A, VAV2, RP11-500M8.7, MTSS2, MFN2, RAI1, YWHAG, USP22, MYOF, PSD4, UBQLN1, KRT5, TKT, PLS3, PROCA1, GDI2, RP3-468K18.7, RP11-343C2.11, SUMF2, ANXA11, CMTM4, RP11-274B21.4,
ALX4, GDF9, YWHAZP4, IPO7, FAM199X, PEBP4, EIF4H, AC090945.1, SLC7A5, C1orf74, RFWD3, CCDC187, KHNYN, IGHV3-23, CDH3, MYC, GPC1, ASB1, RP5-961K14.1, SRXN1, YWHAZP2, AL021546.6, CAPN1, VANGL1, FURIN,
LRPPRC, VSTM5, RDH12, DUSP5P1, POTEF, YWHAZ, IGHD, PSAT1, POM121, NAT10, SLC45A3, HOXC9, XRCC6P2, CTNNB1, TBC1D13, TIGD3, TPM3P6, SLC25A5P5, TMEM217, SPATA31H1, TAX1BP3, ATP5F1B, TSSK5P, TP63, MTMR8,
RP11-424C20.2, HNRNPA1P59, KRT9, RANGAP1, FERMT1, EIF3FP3, EEF1A1P16, EIF3C, DARS2, TRMT2B, HSPA9, ANXA8, HNRNPA3P12, HSPE1-MOB4, EEF1A1P29, NUDT4B, NUDT4P2, TVP23C-CDRT4, BNIP3P11, NUP210, ITGB4, AARS1, ILRUN, EEF2, C1QL4,
YBX1P10, TLX1, GAPDHP61, HOXD12, AC005336.4, SLC3A2, MCM7, HDGF, RP11-51L5.7, UPF1, MYRIP, HMGA1, CEP55, FASN, RP11-5P18.10, SEPTIN9, CCT5, ALPK3, CD44, GLUD1, ACTG1P21, NSUN2, PCNX3, CCT6A, HCFC1
